# Aphasia, Primary Progressive

Organism: Homo sapiens
Source: Harmonizome dataset HuGE Navigator Gene-Phenotype Associations
Set type: phenotype
Association: gene-phenotype associations by automated GWAS curation
Measurement: genetic association by text-mining

Genes (8):
- FOXP2 (forkhead box P2)
- TOMM40 (translocase of outer mitochondrial membrane 40)
- PRNP (prion protein (Kanno blood group))
- APOE (apolipoprotein E)
- APOC1 (apolipoprotein C1)
- GRN (granulin precursor)
- MAPT (microtubule associated protein tau)
- LRRK2 (leucine rich repeat kinase 2)
